Organism: Sus scrofa
Source: Gene Ontology annotations
Aspect: biological process
Evidence codes: IDA direct assay; IEA electronic annotation; ISS sequence or structural similarity

Genes annotated directly (3):
- ATP1A1 (ATPase Na+/K+ transporting subunit alpha 1): involved in, IDA PMID:19542013; IEA
- ATP1B1 (ATPase Na+/K+ transporting subunit beta 1): involved in, IDA PMID:19542013; IEA
- KCNQ1 (potassium voltage-gated channel subfamily Q member 1): involved in, ISS; IEA

Genes annotated directly: involved in, IEA (6):
ATP1B2, KCND2, KCNE1, KCNE2, KCNH2, SLC24A4

Further genes annotated to more specific terms (7):
- KCNE5 (potassium voltage-gated channel subfamily E regulatory subunit 5)
- KCNJ5 (potassium inwardly rectifying channel subfamily J member 5)
- KCNA1 (potassium voltage-gated channel subfamily A member 1)
- KCNJ8 (potassium inwardly rectifying channel subfamily J member 8)
- KCNJ2 (potassium inwardly rectifying channel subfamily J member 2)
- KCNE4 (potassium voltage-gated channel subfamily E regulatory subunit 4)
- SCN2B (sodium voltage-gated channel beta subunit 2)

GO term: membrane repolarization
The process in which ions are transported across a membrane such that the membrane potential changes in the repolarizing direction, toward the steady state potential. For example, the repolarization during an action potential is from a positive membrane potential towards a negative resting potential.
Identifier: GO:0086009
Parent terms: is a regulation of membrane potential
Child terms with annotated genes: membrane repolarization during action potential (11); cardiac muscle cell membrane repolarization (10)
